# Arthrogryposis

Organism: Homo sapiens
Source: Harmonizome dataset DisGeNET Gene-Disease Associations
Set type: disease
Association: gene-disease associations curated from genetic association studies
Measurement: genetic association by data aggregation from genome-wide association and other genetic association studies

Persistent flexure or contracture of a joint. (Dorland, 27th ed) (Experimental Factor Ontology, EFO_0003857)

Genes (222):
ABCA7, ABCC8, ACTA1, ADCY6, ADGRG6, AGRN, AHSA1, AIMP1, AIMP2, ALG3, ALPL, AR, ARC, ASCC1, ASPM, ATAD1, ATP1A2, AUTS2, AVPR2, BICD2, BLTP1, CACNA1C, CACNA1E, CDK5, CEP55,
CFL2, CHAT, CHRNA1, CHRNA4, CHRNE, CHRNG, CHST14, CLDN8, CNTN1, CNTNAP1, COASY, COG8, COL13A1, COL2A1, CPNE8, CRK, CTSL, CUL3, DHCR24, DOK7, DPAGT1, DYNC1H1, ECEL1, EOMES, ERBB2,
ERBB3, ERCC1, ERCC2, ERCC5, ERCC6, ERGIC1, FBN2, FBN3, FBP1, FKBP10, FOLR1, FOLR2, FUBP1, FZD3, GBA1, GBE1, GCK, GFI1B, GFM2, GFPT1, GGT1, GGTLC1, GGTLC3, GLDN, GLE1,
GRAP2, GSTM2, HIF1A, HIF3A, HRAS, HSP90AA1, HSPG2, IBA57, IL1B, IL2RB, INS, ITGA6, ITGB4, KAT6B, KBTBD13, KCNJ1, KCNJ11, KIF14, KIF1A, KIF26B, KIF5C, KLHL3, KLHL40, KLHL41, L1CAM,
LGI4, LMNA, LMOD3, LOC102724197, MAGEL2, MAPK1, MAPK14, MECP2, MT-CO1, MT-CO2, MT-CO3, MT-ND1, MT-ND4, MT-ND5, MT-ND6, MTRFR, MUSK, MYBPC1, MYH2, MYH3, MYH8, MYO9A, MYOD1, MYPN, NAIP,
NALCN, NEB, NEK9, NUP88, OR1J2, OSR1, P2RX4, P2RX7, PDHA1, PDX1, PHGDH, PI4KA, PIEZO2, PIGS, PIP, PIP5K1C, PLAGL1, PLEC, PLOD2, PLXND1, POLDIP2, PPP3CA, PRH1, PRH2, PSAT1,
PSMB8, RAB14, RAPSN, REN, REV3L, RFT1, RNF19A, ROR2, RUNX2, RYR1, SCN5A, SCN8A, SDC2, SEPSECS, SETBP1, SHPK, SIRT1, SLC12A2, SLC12A3, SLC18A3, SLC25A1, SLC35A3, SLC5A7, SLC6A9, SLC9A6,
SMN1, SMN2, SMPD4, SNAP25, SNRPN, SNURF, SOX10, STAC3, STAT3, STMN1, STS, SYNE1, SYT2, TBCD, TGFBR2, TMUB1, TNF, TNNI2, TNNT3, TOR1A, TP63, TPM2, TPM3, TRIP4, TRPV4,
TSC1, TSEN54, TTN, TUBA8, TUBB2A, UBA1, UNC50, USP18, UTRN, VAMP1, VIPAS39, VPS33A, VPS33B, VPS39, VPS8, WNK1, WNK4, ZC4H2, ZFP57, ZMPSTE24, ZNF335, ZNHIT3

Link: https://www.disgenet.org/browser/0/1/0/C1834523
